Organism: Homo sapiens
Source: Enrichr library Enrichr Users Contributed Lists 2020
Set type: gene lists contributed by users
Resource: https://maayanlab.cloud/Enrichr

Genes (480):
A4GALT, ABCC3, ABCD2, ABHD8, ACADSB, ACBD3, ACOX1, ACTR3B, ADAM17, ADAM19, ADAM23, ADAMTS12, ADAMTS2, ADD1, ADH7, AGT, AJUBA, AKAP7, AKIRIN1, AMMECR1, AMOTL2, ANAPC4, ANKRD52, AP1G1, AP3B1,
AP5M1, APELA, APLP2, ARHGEF15, ARL6, ARPC1A, ASAH1, ASAP2, ASB4, ATG5, ATP11A, ATP5PB, ATP6AP2, B3GALNT2, B4GALT6, BAP1, BBS1, BCAT1, BGN, BICD2, BPGM, C1D, C1QTNF1, C1QTNF6, C3,
CACNA1G, CALHM5, CAPN1, CAPNS1, CASP3, CAST, CD276, CD55, CDC14B, CDC14C, CDC42EP5, CDYL, CENPV, CEP89, CFAP74, CHD9, CHST14, CHST2, CLTB, CLU, CNKSR3, COL4A2, COLEC12, COQ5, COX15,
CPLX2, CPOX, CPZ, CRIM1, CSGALNACT1, CSTB, CSTF1, CTPS2, CTSB, CTSD, CTTN, CXCL16, CXXC5, CYB5R3, CYB5R4, CYLD, CYTH4, DAB2, DAGLA, DAP, DAPK1, DCBLD2, DES, DIPK2A, DIXDC1,
DLG3, DLK1, DMRT2, DNMBP, DOCK1, DPY19L1, DRAM1, E2F3, EBF2, ECHDC3, ECI2, EFCAB14, EFEMP2, EMP3, ENPP1, EPHB6, EPS15, ESPNL, ETV5, EVA1C, EXOC5, EZH2, FAM204A, FAM3C, FAM53C,
FAM91A1, FAT1, FBLN1, FBXL7, FBXO25, FEM1A, FGF2, FKBP14, FKTN, FMO1, FMO2, FNBP1L, FOXJ3, FOXK1, FXYD1, GABARAP, GALK2, GALNT1, GALNT16, GAS1, GAS2, GAS6, GAS7, GFPT2, GM2A,
GMFB, GNA13, GNG11, GNS, GOLIM4, GTF3C5, HGF, HMCN2, HMGN2, HSPA12B, IDE, IFITM10, IFNGR1, IFT88, IGFBP2, IGSF3, IKBIP, IL13RA1, IL22RA1, IPO8, ISLR, ITGA9, ITGB1, ITIH2, ITPRIPL2,
JADE3, JAM2, JMJD4, KANK1, KATNAL2, KCNA4, KCNJ2, KIF13A, KIN, KLF5, KLHDC10, KLHL15, KLHL23, KRT7, LAMA4, LAMA5, LARP6, LATS2, LCA5, LDLRAD4, LDLRAP1, LGALSL, LHX6, LIFR, LMLN,
LMO4, LOX, LRIG1, LRP11, LRP5, LSP1, LUC7L, LUZP1, LYNX1, LYNX1-SLURP2, LYPD6, LYSMD3, LZIC, MACC1, MAGED2, MAGEE1, MAGT1, MAMLD1, MAP1LC3A, MAP4K3, MAPK1IP1L, MBLAC2, MBOAT1, MECOM, MEDAG,
MEGF9, MEOX1, MERTK, MEST, METTL22, MFAP4, MGST2, MICALL1, MICOS10, MID2, MIMS2, MLLT1, MMP13, MMP19, MMP2, MMP3, MOK, MORN1, MRPS17, MTFR1L, MTHFD2L, MTO1, MVB12B, MVP, MXD4,
MYO7A, NAA30, NAA40, NAALAD2, NAT10, NDEL1, NDFIP1, NDST1, NDUFB7, NELFCD, NEXN, NFIC, NID2, NKAP, NKAPD1, NLRC3, NPHP1, NPM1, NRP1, NRP2, NUP54, OAF, ODC1, ODF2, OSCP1,
OSMR, P2RX3, P2RX4, PAICS, PAK4, PAPPA2, PBX1, PCDH15, PCDH9, PCDHGC3, PCSK6, PCYT1A, PDCL, PDGFRL, PDHA1, PDIA3, PDPN, PEAK1, PEG13, PEG3, PERP, PEX13, PGRMC1, PHF19, PHF20L1,
PHKA2, PHLDB2, PHLPP1, PHLPP2, PID1, PJA1, PKNOX2, PLAT, PLIN3, PNRC1, PPIP5K2, PPP1R3C, PPP2R5A, PRKG2, PRMT5, PROS1, PROSER1, PRR5, PRR9, PSIP1, PSMD10, PTCH1, PTGIS, PTP4A1, PTPRQ,
PXYLP1, QTRT2, RAB11B, RAB12, RAB18, RAB23, RAB27B, RAB34, RAB3B, RAB6B, RALY, RAPGEF3, RASA1, RASA3, RASSF3, RBBP5, RBP1, RCC2, RCN2, REEP4, RELL1, RERG, RGMA, RIPK1, RNF144A,
RNF144B, RP2, RPN1, RPS4X, RSU1, RTF1, RTL5, RTN4, S100A16, SCAMP1, SCAMP2, SCAMP5, SCARA3, SCN1B, SDAD1, SEC23A, SEH1L, SELENOP, SEMA3B, SEMA6A, SENP8, SERPINI1, SESN3, SESTD1, SFRP1,
SGCE, SH3RF1, SHANK3, SIRPA, SLAMF9, SLC12A7, SLC30A7, SLC35A3, SLC36A1, SLC39A1, SLC39A5, SLC66A2, SLC71A2, SLC7A3, SLIT2, SLMAP, SLPI, SMURF2, SNED1, SOAT2, SORBS1, SPAST, SPP1, SPPL2B, SRGAP1,
SRPX2, SSBP1, ST6GALNAC6, STARD10, STAT3, STAT5B, STMN1, SUB1, SUCLG2, SUV39H2, SVEP1, TAC1, TACC1, TADA2B, TAF3, TBC1D20, TBPL1, TCAF1, TCEA1, TCEAL9, TCTN2, TDRKH, TEAD3, TENT4A, TGFBR1,
THBS3, TIAL1, TIAM1, TMED7, TMED7-TICAM2, TMEFF2, TMEM127, TMEM176A, TMEM176B, TMEM18, TMEM216, TMEM268, TMEM68, TMEM81, TMEM86A, TMLHE, TMX1, TMX3, TNFAIP8, TNFRSF13C, TNFSF13B, TNRC6B, TOB1, TPH2, TRIM2,
TRIM23, TRNP1, TSHZ2, TTC4, TWSG1, UBE2G1, UBE2J1, UBE2Z, UBL3, UBTF, UCHL1, UNC119B, USP12, VPS4B, WDR83OS, WIPI1, WNT2, WWC1, XPNPEP3, XPOT, XTBD1, YAP1, ZBTB18, ZBTB41, ZC4H2,
ZCCHC3, ZDHHC6, ZHX2, ZSWIM1, ZSWIM6

Gene list: Genes that are either up or down regulated upon GNA13 in TRAMP-C1 and C2
